microRNA set: GO0008228 opsonization
Species: Homo sapiens
Database: miEAA, miRWalk GO mature

microRNAs (6):
hsa-miR-186-5p hsa-miR-21-5p hsa-miR-22-3p hsa-miR-26b-5p hsa-miR-335-5p hsa-miR-505-3p
